response to cold
Drosophila melanogaster, Gene Ontology annotations

Any process that results in a change in state or activity of a cell or an organism (in terms of movement, secretion, enzyme production, gene expression, etc.) as a result of a cold stimulus, a temperature stimulus below the optimal temperature for that organism.

Identifier: GO:0009409
Parent terms: is a response to stress; is a response to temperature stimulus
Child terms with annotated genes: cold acclimation (8); cellular response to cold (5)
Aspect: biological process
Evidence codes: IBA biological aspect of ancestor; IDA direct assay; IEP expression pattern; IMP mutant phenotype

Genes annotated directly (6):
- TotA (Turandot A): involved in, IDA PMID:11369236
- Ucp4B (Uncoupling protein 4B): involved in, IBA
- brv3 (brivido-3): involved in, IMP PMID:21335241
- Ucp4A (Uncoupling protein 4A): involved in, IBA
- Fst (Frost): involved in, IEP PMID:11404024; IMP PMID:20532197
- Ucp4C (Uncoupling protein 4C): involved in, IBA

Further genes annotated to more specific terms (12):
brv1 brv2 CG10912 CG13510 CG1946 CG8778 Dgat2 Hsp23 Hsp26 Hsp83 Prx4 smp-30
